Organism: Homo sapiens
Source: CellMarker 2.0
Tissue: Blood
Condition: Esophageal Squamous Cell Carcinoma

Marker genes (7):
- ACTA2 (actin alpha 2, smooth muscle): experiment (PMID 34921160)
- C1R (complement C1r): experiment (PMID 34921160)
- COL1A1 (collagen type I alpha 1 chain): experiment (PMID 34921160)
- DCN (decorin): experiment (PMID 34921160)
- PDPN (podoplanin): experiment (PMID 34921160)
- S100A4 (S100 calcium binding protein A4): reported as FSP1; experiment (PMID 34921160)
- SPARCL1 (SPARC like 1): experiment (PMID 34921160)

Cell type: Fibroblast, Blood, Esophageal Squamous Cell Carcinoma
Cell Ontology: CL:0000057
Papers: Integrated single-cell transcriptome analysis reveals heterogeneity of esophageal squamous cell carcinoma microenvironment. Nature communications 2021 (PMID 34921160)
